Organism: Sus scrofa
Source: Gene Ontology annotations
Aspect: biological process
Evidence codes: IEA electronic annotation

Genes annotated directly (1):
- SLC25A26 (solute carrier family 25 member 26): involved in, IEA

GO term: S-adenosyl-L-methionine transport
The directed movement of S-adenosylmethionine, S-(5'-adenosyl)-L-methionine, an important intermediate in one-carbon metabolism, into, out of or within a cell, or between cells, by means of some agent such as a transporter or pore.
Identifier: GO:0015805
Synonyms: S-adenosyl methionine transport; S-adenosylmethionine transport; SAM transport
Parent terms: is a sulfur compound transport
Child terms with annotated genes: S-adenosyl-L-methionine transmembrane transport (1)
